Organism: Homo sapiens
Source: Harmonizome dataset CCLE Cell Line Proteomics
Set type: cell line
Association: gene-cell line associations by differential expression of genes across cell lines
Measurement: protein expression by mass spectrometry

Genes (320):
RABL6, COMMD1, KHDRBS3, GMDS, UQCC3, TOR1AIP2, NPC1L1, PCNP, MEX3D, LIMCH1, CHMP4A, CCDC92, MBD1, MAOB, IGHM, HLA-B, DENND4B, COMMD9, RABEP2, MAP1LC3A, RIPOR1, RILP, ASNSD1, CASP1, C2CD2,
RASSF7, PNO1, SLC61A1, SERF2, PEPD, KCTD21, RYR1, ZNF593, SBDS, MOXD1, MRI1, ADCY6, MAT2A, ARSL, PRKCA, MLKL, RPS6KA4, WDR62, CLCC1, ERLIN1, POP5, MYSM1, NDUFB8, SYNGAP1, PPIP5K2,
ACADVL, DPYSL3, CMTR1, GOT1, PRPSAP1, ANKMY2, UBFD1, ME2, ABRAXAS2, NLRP2, HSPA1A, TRMT1, NOB1, NKX2-1, NAT10, PLOD3, HEXIM2, CBFA2T2, YOD1, KIFC1, CKAP4, DDX3Y, AAMP, IDH3G, FAT4,
LARP1B, HMGA1, ING1, IPO9, CHMP1B, CASP3, GNPNAT1, URGCP, GRPEL1, CHD3, PDLIM5, CCN3, ART4, FKBP1A, BECN1, ARID3A, EIF3E, MICAL1, FAS, HSD17B7, PNMA2, TIMM8A, INIP, SASH3, MRPL24,
PDE2A, KDM5D, ETV3, CHMP2B, SRP19, IFT54, LBR, TESC, DUSP12, ZBTB14, MANSC1, ANKLE2, WRAP73, AARS2, PALS1, CSNK1G1, LTAP1, HAT1, XRN1, GPX3, MVB12A, GPHRB, NBAS, UCHL3, ACADM,
UBAC1, AKNA, TSEN15, AP4M1, DESI1, IKBKG, UBE2Z, LAMTOR3, PKD2, GAPDHS, SIK2, PLCB2, POSTN, CHD8, SLC9A8, TUBA3C, NEBL, AP5S1, PPCS, TASOR, UBE2Q1, TMEM115, TUBB2B, IFT27, TALDO1,
REEP5, OSBPL1A, VPS8, HSPG2, KIF18B, VPS25, BRI3BP, RPL36, ZNF414, GBP1, SLC37A4, ACBD3, FRMD5, KHSRP, ANP32E, KDM3B, FGD3, AQR, SENP5, KHDRBS1, ZCCHC8, HK3, CENATAC, NUP160, DENR,
WIPI1, MYL4, NFXL1, IGF2R, MED30, STAMBPL1, PLXNA2, RREB1, SRSF10, NARF, RRAGC, ZSCAN26, BOLA2, MAP2K1, NAA30, CISD3, FPGT, CFDP1, AGL, S100A13, OXSR1, ARMCX2, ATP8B1, TSSC4, ETS1,
BCAR3, MVK, HLCS, RPL36AL, UBP1, VHL, LAGE3, URI1, TATDN2, APPL1, TNS4, CLCN6, SLC4A7, RPL26L1, ESD, NRBP2, ANK3, POLD3, TRMT10C, PAAF1, TGFBR1, DBNL, ACTL6A, RASAL3, BCL2L1,
PFKFB3, RNASEH2B, DMXL2, DUSP3, RENBP, CNOT1, ACAT2, IRF2BPL, AAMDC, TUBB3, NUB1, CHORDC1, RHOC, YAE1, CPSF2, CLUH, ARL3, PCNA, STK17B, MATN2, AACS, MRPL9, ATXN7L3, RBKS, FYTTD1,
ZNF460, RPS23, DPY30, EML4, IKBKB, KYAT3, COL4A5, NUDT21, GTF2F1, C1orf21, WDR19, SMC5, IQGAP3, PPP1R12C, DHX29, PAICS, PKN2, PDCL3, GALNT5, CD2BP2, ALKBH8, AKTIP, ACAD8, DYNC2H1, NDUFB2,
SCLT1, MARF1, LYZ, UPP1, STAT5A, PRCP, IKZF1, DDX24, NSUN6, UGCG, RPS14, MREG, COLGALT1, SCHIP1, ORAI1, GRB2, PRDX3, PUDP, PGK1, AK1, GPS1, TSKU, ARAP1, ATG12, SLC25A32,
TTYH3, LPXN, SERPINB8, NOVA1, TPRKB, CARMIL2, MCRIP1, CCDC32, ATAD3A, NKRF, GLUL, HEXIM1, RPS4X, TTC1, VGLL4, TIPRL, CRABP2, ARHGAP26, ACYP1, TLE5

Gene list: TE10_OESOPHAGUS
Esophageal Squamous Cell Carcinoma cell line (Cancer Cell Line Encyclopedia)
Link: https://depmap.org/portal/cell_line/TE10_OESOPHAGUS
